Regulator: Nfya (nuclear transcription factor-Y alpha)
Species: Mus musculus
Database: RegNetwork

Targets (442):
1700026D11Rik, 1700105P06Rik, 2610027K06Rik, 2610318N02Rik, 2810408I11Rik, 2900092D14Rik, 3110099E03Rik, 4930483J18Rik, 4930579G18Rik, 4933416M06Rik, 5430416N02Rik, 5430421N21Rik, 6330549D23Rik, 9230116N13Rik, AA465934, Aars1, Abr, Actb, Actl6b, Adcy6, Agfg2, AI450353, Aimp2, Aldh3a2, Aldh6a1,
Ank3, Ankrd37, Ankrd54, Apoe, Arhgap21, Arhgap22, Arx, Atg2a, Atm, Atp5mc2, AU022751, AU040320, Aurka, B930059L03Rik, Bahcc1, Bahd1, Barhl1, Baz2b, Bbs10, Bhlhe23, Blk, Bnc2, Btg1, C130083M11Rik, Cab39l,
Cacna1g, Cacnb4, Cacng7, Cand1, Carmil1, Casp2, Cat, Catsperz, Ccdc102a, Ccdc149, Ccnf, Cd74, Cdc20, Cdc23, Cdca3, Cdh3, Cdk2, Cenpf, Cers6, Cfap184, Chac1, Chp1, Ciita, Cks1b, Cnbp,
Cnih3, Cnot6, Copz1, Creb1, Creld1, Crkl, Crmp1, Cxcl9, Cyb5b, Cyp51, Dcaf11, Dctn3, Dda1, Ddit3, Dele1, Depdc1b, Dkk2, Dnai3, Dnajc22, Dnajc3, Dolpp1, Dpp6, Dpysl2, Dst, Dusp10,
Dusp19, E130114P18Rik, Edn3, Efcab14, Efna5, Ehf, Eif4g2, Eif5a, Elavl2, Ell2, Elmo1, Elovl5, Emc6, Emsy, Enoph1, Enpp3, Erg28, Errfi1, Espl1, Fanca, Farp2, Fasn, Fbxl22, Fdft1, Fdps,
Fgf4, Fhod1, Flad1, Fxr2, Fyb1, Gart, Gbf1, Gbx1, Gcat, Gcdh, Gch1, Ggh, Ghitm, Gid4, Gm7367, Golph3l, Gpr179, Grhl3, Gsk3b, Gtpbp3, H2-Aa, H2-Ab1, H2-DMa, H2-DMb1, H2-DMb2,
H2-Ea, H2-Eb1, H2-Oa, H2-Ob, H2ac12, H2ac4, H2bc14, H2bc26, H2bc4, H3c10, H3c2, Herc2, Herpud1, Hey1, Hibadh, Hlx, Hmcn1, Hmga2, Hmgb3, Hmgcr, Hnrnpul2, Hoxa2, Hoxaas3, Hscb, Hspa1l,
Hspa5, Iars1, Igsf9b, Il1rapl1, Imp4, Ing2, Inpp4a, Irf1, Isl2, Itga4, Kat2a, Kbtbd8, Kcna1, Kcnab2, Kcnip3, Kdm4a, Klf11, Klf7, Klhl4, Kplce, Kpnb1, Krt85, Lclat1, Ldb1, Lemd1,
Lin52, Lix1, Lmo2, Lmod1, Lonrf3, Lrrc4c, Lypd6, M6pr, Mab21l2, Map3k14, Med1, Mid1ip1, Mier2, Mir130b, Mir1892, Mir1894, Mir1961, Mir1967, Mir1971, Mir21b, Mir301, Mir301b, Mir3093, Mir350, Mir3968,
Mir467g, Mir5103, Mir5124a, Mir6338, Mir6356, Mir6402, Mir6404, Mir6413, Mir6417, Mir688, Mir710, Mir9-1, Mir9-2, Mis12, Mkln1, Mllt10, mmu-miR-122-3p, mmu-miR-122-5p, mmu-miR-128-1-5p, mmu-miR-128-3p, mmu-miR-130b-3p, mmu-miR-130b-5p, mmu-miR-135a-1-3p, mmu-miR-135a-5p, mmu-miR-155-3p,
mmu-miR-155-5p, mmu-miR-1894-3p, mmu-miR-1894-5p, mmu-miR-301a-3p, mmu-miR-301a-5p, mmu-miR-301b-3p, mmu-miR-301b-5p, mmu-miR-3061-3p, mmu-miR-3061-5p, mmu-miR-3081-3p, mmu-miR-3081-5p, mmu-miR-3089-3p, mmu-miR-3089-5p, mmu-miR-3093-3p, mmu-miR-3093-5p, mmu-miR-30a-3p, mmu-miR-30a-5p, mmu-miR-340-3p, mmu-miR-340-5p, mmu-miR-350-3p, mmu-miR-350-5p, mmu-miR-384-3p, mmu-miR-384-5p, mmu-miR-5107-3p, mmu-miR-5107-5p,
mmu-miR-5115, mmu-miR-9-3p, mmu-miR-9-5p, mmu-miR-92b-3p, mmu-miR-92b-5p, Mns1, Morn4, Mphosph9, Mre11a, Mrpl48, Mrpl49, Msh6, Muc6, Myt1, Naga, Ncoa3, Ncoa6, Ndufb11, Nfatc4, Nfya, Nfyc, Ngdn, Nhej1, Nif3l1, Ninj2,
Nprl2, Nptx2, Nr2f1, Nr5a1, Nucb2, Nup37, Nus1, Ogg1, Os9, Osbpl9, P4hb, Pank2, Pccb, Pdcd4, Pdgfrb, Pdk4, Pdpk1, Peak1, Peg3, Per1, Per3, Pheta1, Phf6, Phtf1, Pik3r1,
Plcxd2, Plekhj1, Pmis2, Pmvk, Polr2a, Pou3f3, Ppm1b, Ppp1r10, Ppp1r17, Ppp2r5c, Prcp, Prkaca, Prpf40a, Prr19, Psmb3, Psmd4, Ptch1, Ptger4, Ptpn4, Rab11b, Rad54l, Rasa4, Rbm14, Rbm4, Rhbg,
Rian, Rims1, Rmi2, Rmst, Rnf17, Rplp2-ps1, Rpusd2, Rrm2, Rsrc2, Rxra, Sc5d, Scfd2, Setd5, Sh3glb2, Siah3, Sirt2, Six4, Ska2, Slbp, Slc1a5, Slc25a2, Slc26a9, Slc68a2, Slc7a8, Smad2,
Smarcd3, Snord7, Snord83b, Socs5, Sox6, Sp1, Sp5, Spag9, Sptb, Sqle, Srebf1, Srebf2, Srgap2, Stard7, Stmn4, Suds3, Sugt1, Synpr, Syt13, T, Tacc2, Taf4b, Taf8, Tbl1xr1, Tbp,
Tbr1, Tecr, Tesk2, Tex35, Tgs1, Tiam1, Ticrr, Tle2, Tm7sf2, Tmed2, Tmem145, Tmem184c, Tmem200b, Tmem94, Tnrc6b, Tomm40, Trib1, Trpc2, Trpm3, Ttc9c, Ttk, Ttn, Twist2, Tysnd1, Tyw1,
Ubald2, Ube2s, Ube2t, Ubxn11, Usf3, Usp21, Usp49, Vat1, Wasf2, Wiz, Wnt16, Zbtb35, Zc2hc1c, Zc3h7a, Zmat4, Zmynd10, Zswim4
